Transcription factor: ZNF682 (zinc finger protein 682)
Species: Homo sapiens
Database: ChEA3 tissue library, other lower GI
Content: genes co-expressed with the factor in samples of this tissue

Co-expressed genes (300):
BNIP3P17, AC008914.1, SLC22A16, USP1, CTD-2623N2.3, ZNF726, U2SURP, RP11-611L7.2, RP11-478C6.6, RP11-724O16.1, TRIM60P18, ZNF732, IFT80, ZNF730, CTD-2561J22.2, BNIP3P39, FGFR1OP2, RP13-210D15.8, RP11-562I5.1, TAS2R20, C18orf54, PMS1, SNRNP48, ZNF572, PRPF40A,
AC007000.10, FOXD4L5, ZNF253, SFPQ, AACSP1, RP3-468K18.6, RP11-258C19.4, NAA16, DSCC1, SPDYA, MSANTD3-TMEFF1, SRSF10, RP11-255H23.5, SEPTIN14, MZT1, ZNF92, ZNF680, RP11-210N13.1, RP11-517P14.7, SET, EFCAB7, CCP110, RP11-562I5.2, HMGB1, B3GALNT1,
POLI, OSTCP1, ZNF117, DCAF17, SPATA2P1, RP11-397J20.1, ZNF107, SMC5, NHS, CHORDC1, RANP4, ZNF833P, ZNF326, UBE2FP3, NFYB, SYCP2, RP11-678L1.1, PHF6, RP11-242D8.2, RP11-458F8.1, RP1-7G5.5, YWHAZP4, TCERG1, ZNF781, CTD-2542C24.14,
STAM2, CYYR1, CATSPERE, TRNT1, FAM76B, ZBED8, NOXRED1, RP3-382I10.7, ZNF878, TIMM9P2, DCD, CTD-2062F14.2, SMIM17, BBS10, HNRNPH1, GTF2A1, POLE2, CNTNAP3P1, VN1R83P, MAGOH2P, ZRANB2, BCLAF1, RP11-326C3.16, TRUB1, GOLGA8CP,
SLC25A36, RP11-390G14.1, EIF1AX, RP11-526D8.11, ZDHHC17, ATG4C, HAT1, BMS1P16, BNIP3P26, GLMN, MSTN, ZNF354C, MTX3, RP11-110I1.5, EIF3EP1, PTGES3P2, SYNCRIP, ZNF300, RP4-800G7.3, GOPC, ZNF214, TIGD7, ERGIC2, ZNF354A, CEP85L,
NR2C1, ZFP37, NAP1L1, TTC14, ALG6, SLC68A2P, ETAA1, TRMT13, TEX30, ZBTB26, PCNP, PSMD12, TRA2A, NXT2, AC087350.1, DENR, TMEM167B, TIA1, PDIK1L, RFXAP, THOC1, C5orf24, SPCS3, ZNF849P, PARPBP,
CARF, SCML2P2, PNISR, MYBL1, AC069282.6, TMEM263, VN1R81P, BIVM, GOLGA8J, SOCS4, LRRC39, RBM45, SUV39H2, NUCKS1, GTPBP10, TMEM123, CUL5, KCTD8, RP11-586E1.1, MRE11, ARL13A, RP11-814E24.3, NUDT21, CYCSP34, RNFT1,
MT-ATP8, SRSF11, ZNF569, LRRC70, CCNJ, DHX36, ZNF624, AGGF1P2, SPIN3, SLC25A40, ZNF443, TFAM, IFT25, RP11-366M4.11, ZNF770, RAD23B, BNIP3P16, RP11-573M3.3, HNRNPDL, TAS2R10, ZBTB6, ZFP2, VN1R42P, C1GALT1P1, RUMY4,
RP11-797H7.1, MTND5P28, ZNF887P, G2E3, PABPC4L, FAM199X, SMC6, POLR2KP1, EIF4EP1, ZFYVE16, GTF2H2C_2, AC073415.2, RP11-798G7.4, ZFP69, XPO1, PRKAA2, TLCD4-RWDD3, RPE, BAG4, RP11-686D22.3, PDE6C, VPS26A, CTAGE7P, ERVFRD-3, CNOT7,
EMC2, RP11-64D22.1, RP11-30L15.4, SIKE1, CBR4, RAB6C, KIAA1586, GPR85, COPS2, RP11-382D8.3, RP3-408N23.4, CCNE2, PRIMPOL, GOLT1B, TAS2R14, RP11-1365D11.1, MTATP6P26, RP11-299J3.6, RP5-966M1.5, MTBP, MTND6P21, ZNF670, TRIM23, ZNF727, ARL14EP,
ZNF491, CCDC82, EPM2AIP1, LMAN1, NIPSNAP3B, ACSBG2, INSL4, AC008746.5, PMP2, GCFC2, AP1S2, SREK1, FANCL, TMEM167A, RWDD4, MBLAC2, RP11-255H23.2, GPM6B, ANP32E, DPY19L2P4, MSANTD2, CPSF6, JRKL, CASD1, SUMO2P19,
CTA-246H3.11, DYNLT2, AC004383.3, HDAC2, DPY19L2P1, RBBP4, MTPN, ZNF816-ZNF321P, ZFP69B, EIF4E, RPL31P52, AC079753.4, CD24, ERI1, WDR35, AADACL3, TSLIG3B, RP11-454L9.2, YAP1, RBAK, ZMYM5, FPGT, SAR1A, KRABD5, PSIP1
